# NONO (non-POU domain containing octamer binding) (part 1 of 4)

Organism: Homo sapiens
Source: TFLink, small- and large-scale evidence

Targets (11464):
HSBP1, LIG3, ADGRG1, ACBD6, HSPA8, DDX17, SIKE1, HMGA1, SRP72, IL17RE, RBM4, C18orf54, GTF2H3, REX1BD, TRUB2, AKR1A1, ANKRD36, IRAK1BP1, C19orf44, AKIRIN2, VPS13B, NAP1L1, ZNF787, IER3IP1, ZNF658,
PTEN, CENPB, GSE1, B3GALNT2, BCOR, ZNF142, ATP2B1, TEX38, CCNL2, RPGRIP1, RPS3A, ASXL1, PDGFA, RBM14, UQCC1, UBE3D, GCC2, RASSF3, XRCC4, DENND4A, SLC30A9, IKZF4, LYSET, NOP16, AP3S1,
MAP7D2, ACCS, MYDGF, BAIAP2, CA5A, FANCC, NELFCD, FAM161A, KANSL1L, NVL, FOXS1, CD74, XRN1, SBK1, RYBP, VMA22, COMMD10, UBE2J2, ZFAND2B, NSMCE2, BAD, ACAP2, SH2D2A, BMP7, MAN2B1,
TENT5B, GMDS, KLF6, EXT1, HAS3, IGBP1, TUSC3, KLHL11, NDEL1, PUM1, ARPC5L, PNRC2, RASA2, C9orf72, ANKRD13C, PDGFB, FRA10AC1, POLM, GET1, CMTM8, ZNF500, ZNF888, UTP18, FASTKD5, RBM15B,
AGPAT2, POMGNT2, PTH2, ARMCX5, SPOCD1, SCAMP3, JADE3, MYB, HSCB, MED23, STOX1, PSMD7, CREM, IL32, POLR2K, DEUP1, VAMP2, ABCA3, PRDX3, CREBRF, FRMD5, IFNGR1, USP35, CHSY3, SIGLEC6,
JAK1, TUBG2, CEP20, TMEM106B, ZNF304, TMEM198, ZER1, WDR53, RPN2, ACSL5, SPEN, DEPP1, NBPF3, FBXL12, TICRR, DMTF1, ARL6IP5, BCL2L13, ANAPC1, KCNT1, PRPS2, IVD, UROD, FAM133B, CLINT1,
UGGT1, NT5DC2, DHX15, METTL21A, ZNF174, PCDH9, VTI1B, L3MBTL3, HDGFL3, PEG10, RPS6KA1, RAB11FIP1, ACAT1, PIGX, OSBPL11, ZBTB7A, SLC6A19, POLR2D, ABHD15, ZBTB4, PNPLA2, ECPAS, TXNIP, GOLGA4, ARHGAP17,
TEDC1, KIF14, H2BC9, HTRA2, UBE4A, YEATS2, THOC2, SPAG7, PITRM1, DUSP22, ECH1, AK9, FNDC8, NFS1, RFX2, ENY2, PLA2G15, KIF23, MED25, FAM187A, TAPBPL, BIRC5, MAP3K10, THRA, GSKIP,
PABPN1, LOC441493, FOXRED1, PRNP, ZDHHC6, DAW1, AEBP2, DICER1, SPON2, FAM174B, METTL16, ZNF526, CTXN1, ZNRF3, PANK1, AKR7A2, SMARCA4, CRELD2, MT1X, BIRC3, CYP27A1, SLC39A11, WDR24, UBR3, SMARCC1,
PMVK, CAPZA1, DDX46, DLX2, APEH, TCF15, ASPHD1, HDC, RNF185, ACO1, PLPPR3, ZNF747, PRAG1, CA8, ITPKC, TRPM7, ZNF708, PDLIM7, BAG4, ZNF322, SH2D5, TMEM131L, BNIP2, RNF216, POLD4,
ZNF266, SAR1A, MTPN, PSMD3, ARRDC1, RABL2B, TNNC2, MICALL2, ZNF185, DVL3, OSBPL2, STK10, EID2B, GFPT1, NDUFAB1, BCL7C, G6PD, BRD10, PNMT, FBXL20, ZNF160, PKP3, TMA16, LPGAT1, GLRX,
CHUK, MYL6B, CHST13, FCHO1, CEP89, OGFOD2, ZNF597, CDC23, TRIP10, ERO1B, CALCOCO2, SPA17, ANKRD10, CFDP1, POLR2A, RCAN1, CCNY, KDM4B, TCEANC2, MICU2, GSTM2, MBTD1, ATP5MC3, METTL23, PACSIN3,
ZSCAN29, CROT, HOXB9, ZMYM4, GIPC3, TRIM2, UNC5B, GCN1, FZD7, CAPS2, DHRS13, ZNF619, RADIL, FANCE, TTLL13, NR4A3, CCT3, CC2D2B, SRI, ROR1, CFAP410, MRPL14, QSOX2, SLC38A10, SSC4D,
DERPC, ARHGAP21, SLC26A1, ZNF611, BRSK1, MAP4K1, ACYP1, IRAK4, GOLGA7, MSMP, PYCARD, RIC8B, BHLHA15, ECHDC1, SPESP1, NFKBIB, CARMIL1, ARAP3, HIBADH, COPG2, RNF220, LPP, KCTD5, DOHH, NUP37,
ZNF177, FRK, HDIP1, PGBD1, ORAI2, DCAF4, FBXO44, CBR1, MRPL4, NDUFA11, LFNG, ZNF773, GLT8D2, FOXL2NB, HNRNPH3, ATF7IP2, PPP1R8, TM2D2, CFAP44, MEX3D, RBM8A, MRPL24, TGFBRAP1, KDM4A, ZNF277,
RAD23B, C18orf21, MIMS2, LRRC28, ANKRD13C-DT, GDAP2, ZFP36L1, ZNF77, CHPF, MAPKAP1, PAN2, SMAD9, ASNSD1, FMN1, CDK2, FAM20B, MMP15, WDR82, CNOT12, CSPG5, MIDN, KEAP1, HNRNPUL1, SRSF10, TYSND1,
EPS15L1, SNRNP27, GAB1, MAML1, CALCOCO1, GPX7, TIMM23, PNPLA8, OGG1, RHBDD3, ACP6, PFKFB3, TRIQK, RIBC1, POLR3C, TMEM219, LDB1, DOCK4, FAM20A, NRN1L, ISCA2, RDH10, GPHN, LRRC37B, NCAPD2,
ENKD1, NGLY1, ZNF442, AP5M1, SERINC3, TMEM60, CBLN1, NTPCR, SMARCD1, VWCE, CFAP69, RCE1, ARSL, PGAP2, ZNF438, GOLGA2, CAGE1, TMEM69, SOS1, TCHP, GNS, BIRC7, FAM156A, ASDURF, PLEKHH3,
ASCC1, NEMP1, ZBTB34, NECTIN3, STEAP1, ANGPTL8, JMJD7, SPI1, MGST2, USP39, KCNK5, NOXA1, PCDHGA1, ANTKMT, TADA2B, RPLP0, C1orf159, MCCC1, CEP170, TLN1, INKA2, SLCO3A1, AUP1, ITPRIP, CSNK1D,
ERICH1, HEXA, ZBTB40, XRCC5, CDC6, SPRING, MRPL13, DDX19B, USP13, MKLN1, NPL, SOX12, AFF1, SKA1, MED8, CYP3A43, NEK8, HNRNPK, PNN, ZNF821, GTF2H4, ZFPM2, GCH1, DNAJC16, PUS10,
TMEM221, TSNARE1, SPICE1, SQLE, WBP4, TAF1A, TMEM259, POMP, DYNC2LI1, FGD2, TRMT5, SNX19, LIMD2, EPS8L3, ATP6V0E1, ZNF609, UQCRC1, BIRC6, CYREN, EPCAM, SCML2, WDR55, GK, AP4M1, DUSP9,
RAB34, LPCAT4, CAMTA1, MED19, HIRIP3, NOX5, TTLL4, JADE1, RC3H2, CDK8, ZBTB42, EDC4, DYNC1LI1, DGKA, GNB2, AKAP17A, TMEM121, MRPL47, ZNF692, VMA12, EME2, TMEM134, PISD, RBFA, VWA8,
VTI1A, GGT1, RPL41, WASHC2C, TSLIG3B, LRRC61, POLR2I, IQGAP1, SUGP1, RHBDL1, WDR35, PDHA1, SREBF2, THRAP3, ZNF24, PPT1, HELB, HDAC6, ENTPD2, TSLIG3C, POU2F1, AARSD1, CBARP, GRHL1, METTL8,
KDF1, RPL37, HMX3, LIX1L, TIPARP, RPS15A, TCTN2, DCP1A, SPIRE2, MRPL18, ZNF23, PYROXD2, TIMM22, ABHD17C, CCDC9B, SHMT1, AGPAT1, JOSD1, SAMD11, SUSD1, LARP4B, NEURL4, INAFM2, SCAF8, AIMP2,
TMEM248, SCAI, ZNF329, MUC1, POR, TMSB10, ARHGAP11B, RPL31, SCNN1A, GIGYF2, ADRM1, MAP3K14, CCDC110, PHYKPL, TMEM14A, CFAP46, RPLP2, HSDL1, SLC6A13, SURF2, TRMT11, HOOK2, SMAD4, TESK2, DNLZ,
SEC16A, VPS50, WASF3, PUM2, LIN28B, SLC9D1, MRPS35, IDH2, USP20, CRYBG3, DRG2, SLC25A39, ST3GAL1, EIF4A3, ATP6V0B, OTUB1, RANBP6, RNPEPL1, RWDD3, CPB2, PSPC1, KMT5C, NRROS, CDR2L, NIP7,
SYMPK, NDRG2, ANKRD37, CXCL2, DNAAF4, LRFN3, KIAA0319L, PGM2, FAM220A, TSPAN3, KIAA0753, GSN, B3GNT4, CYBC1, ATP7B, RAVER2, PCNX1, INTS15, ATG12, WDR6, PPP1R18, ERN1, RASGRF2, PITPNC1, YPEL5,
IL1RAP, AGPS, SLU7, RNF146, PHF2, ST3GAL6, TBL1X, PRKAB1, NBEAL1, POLR2G, ITGB2, DNAJB4, CADM2, MBD3L1, MCEE, GP1BB, ABHD2, VLDLR, METTL26, DMXL1, CEP57, TSNAXIP1, TMEM107, SLC35D4, CSRP1,
KDELR1, POLRMT, LBR, ARSK, CMTM7, SDF2, NAA10, SNX4, FBXO38, HCFC1, SLC10A7, SLC25A29, TANC1, LRP1, TYW5, SNF8, PCLAF, AGL, MTARC1, TAF9B, LHX4, CAST, MPST, TES, ATXN7L1,
CDK6, MDH2, CPNE7, MLX, ATOX1, CHST7, WDR81, PPP2R5D, SKIC2, CDK14, PSMC2, ZNF860, JUND, ZNF616, SULT6B1, MYL6, PGD, FANCI, IFNGR2, KIAA1191, AGTRAP, MAP3K7, SPCS2, ODF2, PSMD14,
RIC8A, MPZ, CYP1A1, BRMS1, GID8, SLC35G2, POLE2, SLC2A14, LTB4R2, FAM43B, RNF11, FAM3B, OIP5, KLHDC2, COG7, COX5B, MSL3, QARS1, KIAA0232, RPL28, ABCD3, TBL1Y, ADAMTS3, A1BG, DUSP5,
GJB1, FLVCR2, CEP120, TRPM4, PDXDC1, RPL10, CCNT2, STRAP, BORCS7-ASMT, ERGIC2, ATP5MC1, C12orf43, DAPK1, PLCB3, PSMD9, MEIS1, ARFGAP3, UQCC5, RND2, SERPINE1, BIVM, ATP8A1, ZNF300, SEH1L, MCF2L2,
MRPL46, COPS3, ZNF248, PLEKHG5, PC, LRRC40, PARP2, RABL6, EDRF1, FBXO45, ZCCHC2, MSX1, UGP2, PHRF1, SREBF1, FBXL3, MARCHF10, CD2BP2, SLC35E2B, PMP22, MLLT6, S100A6, TMEM126B, SCG3, PNP,
DUSP15, EIF5, GAS2L3, TMEM37, ATPSCKMT, IGDCC3, GRWD1, SPR, MGRN1, PEX2, LIMA1, BORCS7, HERC6, EPHB4, ARHGEF19, HHAT, FHIP1B, ZBED4, RFC3, TMEM160, WRAP53, MYO1F, UBXN8, PTPRJ, GMPR2,
SRRT, RPS16, PHACTR2, USP14, H2BC11, HSF1, CFAP298, IL17D, PERP, USP36, RRAS2, GPX1, NEK11, SDHAF1, ZNF514, NDUFS5, ZFX, WDFY3, NPC2, ATXN1L, LIN52, GGPS1, POLI, TMTC3, CLU,
PEX5, RAB3IL1, RAVER1, PRC1, EMC10, ADH5, IQCE, GNPTAB, SEMA3G, UBB, RNF166, IBA57, MED10, SUSD3, WDR26, RAP1B, PPP1R15B, LMF1, LPIN2, SLAIN2, ABHD12, TMC6, NBEA, DOP1A, RBM12,
KLHL18, DENND1B, DHX35, NOSIP, SNX22, SF3B5, CALY, GTPBP6, CANX, MRM1, KIF7, SEC14L1, P3H1, CAAP1, CFL2, HSD17B11, LSS, C16orf86, CDC25B, CRAMP1, ZFP91, SUPT5H, WAC, CD320, EFHB,
RHCE, ARSD, TP53TG5, CDYL, MBOAT2, AREL1, B4GALT4, ZBTB33, PHF3, CFAP210, MTRES1, CREB3L3, CASP6, TP53RK, RFWD3, MZT2A, TBC1D5, SEMA7A, ITGB1, MED17, ID2, ATP5ME, CCNE2, ESYT1, AQP6,
COX11, ZDHHC14, RAD54L, MYG1, ARID3A, ZFP37, SFXN4, BLTP2, CSTF3, ACSL6, SGMS2, ATG10, KLHL23, SLF1, PODXL2, HCN3, BLOC1S2, CAMK2D, MIF, CYP2S1, GK5, TIMM9, NFAT5, ICA1, LYPLA1,
ZNF540, EIF1AY, RO60, GTPBP8, ASTN2, CRIM1, EAF1, CNST, RNF126, CARM1, ASB3, ZNF18, METTL9, C1orf53, TFPI, GNA13, ANKRD28, STAU2, GLB1L, VPS53, BTF3, SEC22B, LGMN, ZNF862, ELOB,
DNAJB9, LAMB2, ISG15, ACER2, CHST10, GABPB2, CKAP2, TLNRD1, ZFP62, EML2, ZFP91-CNTF, TAC4, LSM7, TOE1, ABCB7, NYAP1, TPD52L2, PLAUR, TUBB2B, EEF1AKMT2, SHOX2, SPPL2B, CHIC2, SETDB1, RETSAT,
SEC31A, DHTKD1, TIMM23B, TTC7A, HEBP2, ZC2HC1C, FRAT2, PPP2CA, ANXA9, IQCB1, ZNF16, HYOU1, RBBP7, NRBP1, ENPP1, SMARCAD1, DAAM1, EDARADD, GPS1, PIGL, JUNB, STEAP2, SLC22A4, VPS54, C17orf100,
PURG, HEATR6, KCTD3, SMIM29, SPRED1, RIC1, INAVA, BICRA, TRMT10C, HAUS4, NXNL2, C5orf15, CDK10, SIPA1L3, OAS3, ERCC8, FNBP1L, ZNF341, IGHMBP2, HMGCR, CSNK1G1, SNX16, HIF1AN, DSE, EFCAB13,
PHKA2, TRAIP, EIF2A, SPAG16, SLC29A2, ADGRG6, SNX27, IDE, APBB3, CDC42, ZFP1, NR1D1, LIG1, RPS19BP1, GRAMD4, JDP2, ZSCAN12, RPS7, EIF3D, STK25, CORO1B, GTPBP3, AFG2B, TEDC2, CTDSPL,
DNAAF8, DYNC1I2, SSH3, CCDC57, TMEM11, CFAP20, GPD1L, NMNAT1, C3orf80, ABHD13, MUL1, BARD1, WDR76, TSC22D1, SMC6, TMEM256-PLSCR3, COQ9, MRPS16, INSR, SEC24B, RASL10B, H2BC3, SP110, RAB1B, AP1B1,
SEMA6A, ACAD11, RPS28, PACRG, DLC1, NMB, SEC11C, XAF1, SARAF, CAPZB, TIMM29, NUDT19, EFEMP2, ASS1, PALLD, ABCB10, KIFC1, ELK3, ZCCHC14, SLC30A6, FEM1A, ATRIP, GNB1, WASHC3, SNN,
PEX39, CFAP43, TMEM253, BMI1, CDKL3, MTAP, KIF15, NEFH, TULP2, NDUFA6, SBNO1, SLC39A4, TRMT13, GIT2, CCNH, MID1, CORO7-PAM16, RPL36AL, NCDN, ARMC1, ST13, DSN1, RNF157, GID4, SLC12A2,
BPIFB2, KIF20B, SPECC1, TOP1, LMCD1, SNX9, ITGB3BP, CHST14, FCHSD2, ATPAF2, TRIM35, EIF4G1, UEVLD, IMPA2, ZNF490, ANKRD62, ITGAV, LENG8, ZNF57, XKR9, EFR3A, MYO18A, HIGD1A, TNS1, CDK12,
CASTOR3P, SLC9A6, DRC4, ZNF136, UBE2L5, TERF2IP, FBXO25, SACK1E, PON2, EXD2, ASGR2, HAGH, FARSB, ALS2, PPP1R14A, SSU72, OSR2, SLC13A3, PXMP2, ZNF93, EIF4A2, ACADM, TESMIN, S100PBP, SEC63,
ATG4D, DLGAP4, NLN, TAS1R1, RAB3GAP2, DSP, ZNF254, TOMM6, MAFG, ARSB, CERT1, AKT1S1, CDCA7, SLC25A32, PHYH, AP2M1, CWC15, PATZ1, DIAPH3, KIAA1549, KMT2A, PHF11, DAG1, C11orf71, ZBTB48,
IQGAP2, DIMT1, ARPC1B, ELOF1, ANAPC13, MRPL35, PDXP, TMEM87A, HSPA9, LYRM4, COQ4, PAM, TRAF6, ZNF562, MICAL3, DUSP16, MACO1, LEPR, SLC9A1, TMEM214, NAE1, GNPAT, POFUT3, ABCB4, NUP107,
EEF1AKMT3, RAB42, TOM1, TLDC2, TMEM87B, NCOA6, UBE2O, TBC1D22B, PSTPIP2, PLEKHA4, SMDT1, SLC5A3, TRMT2A, GALNT1, ZNF846, PRCD, TESC, TGFBR2, ADCK1, CCDC7, HDAC10, CHRNA5, GLCE, PRMT6, AMMECR1L,
DYRK3, AFDN, VAMP7, ADAT2, PLIN4, MRPS17, ERV3-1, EIF1AD, NDUFA3, C2orf92, ZNF721, PLBD1, MAT2B, C1orf74, PUS1, CCDC92, RPL27, KPNA5, ZNF805, STX7, ANXA1, STPG1, CDK5RAP3, CAPN15, PEX12,
SENP3, WDR93, BBS9, ZNF587, EIF2S1, CGRRF1, SLC44A1, OTUD5, GSTK1, PMPCA, SHC1, LRRC9, SNX21, LGALS3BP, TSTD2, MTPAP, PHAX, GLIPR2, ZRANB3, SEC14L4, MPI, SLC27A2, ZBTB6, NCKAP1, TXNDC12,
ZNF528, FAM110B, C2orf72, OTUD1, TRIB3, TMEM51, ENSA, DNAJC11, BOD1, ENOSF1, MASTL, TIMM10B, ZNF37A, MSTO1, SPIDR, PPHLN1, C2CD4A, NT5DC3, IRF7, PPL, YBEY, PRIMPOL, FIP1L1, GTSE1, HJV,
DDX54, MARCHF2, SMCR8, FAM177A1, PRKACB, VSIG2, NDUFC1, SLC16A5, LY6E, ZNF202, IHH, ESD, ANAPC15, EVA1B, CCND1, GNPDA2, GTF2F2, IFRD2, INPP5D, RAB6A, ARAF, MINPP1, ABCA1, CYP11A1, ARRDC2,
ICAM4, ZNF567, RPL23, LRRC41, MOB3A, COXFA4L2, RPL12, ARK2N, ST8SIA6, EML4, COL9A3, ORC3, TIMCC, G0S2, VPS16, GALNT4, ITPKA, KLF10, ZC3H13, HECTD1, AMPD2, NOTUM, ESPL1, COTL1, TAF5,
HAP1, CFAP97, BLOC1S1, C2CD2L, TRIM25, PKM, RNH1, SFT2D1, CLCF1, COX7A2L, BAZ2A, TLCD2, ATOSB, CHCHD10, ATG2A, PARP4, PPP5D1P, ABCA5, CADPS2, CPSF7, SPRTN, NIPSNAP2, TIPIN, ARSG, YAF2,
SNRPD3, C2orf15, NDUFS4, B3GNT2, MAPK8, SOS2, SUOX, APEX1, ENTPD4, CKAP4, STK33, CCDC138, TRMO, GPR39, ZFP2, VPS37C, RNF38, FMC1, STK35, SMAD1, IL5RA, FBXO43, PHF20, PACSIN2, WNT2B,
H2BC12, NPM3, OSCP1, PIP4K2A, PJA1, SURF1, CSRP2, CENPU, FBLN1, CCDC157, STXBP4, WDPCP, CRCP, LEMD2, WASF1, DAB2IP, FBXO4, SFR1, STARD7, PLAA, HNRNPA3, HSDL2, TRAFD1, PFAS, HAVCR2,
TATDN3, GON4L, MALT1, MFGE8, AFG2A, TMEM169, DLG5, PSMB9, NFRKB, PIAS1, HPF1, IFNAR2, NAB2, COMMD4, HIVEP3, RGS9BP, GABARAPL1, PHC3, CUL1, GRIK4, SPIN3, FAHD2A, C19orf47, SRSF1, HEXB,
FGG, CERS5, ODAD4, MESP2, GGA3, NDUFS7, SH3GL1, ZNF143, CTTNBP2NL, CALR3, NPRL3, SLC67A1, TOP1MT, GSR, EXOC3L2, ZHX2, SDE2, SEC62, NOP9, TRMT61B, PHF14, IL23A, COA6, RB1, MRRF,
FLVCR1, MRTFA, GIPC1, PA2G4, C5orf63, MED7, DNPH1, TADA3, FANCG, ZNF713, ITM2B, SSH2, PEX1, RPS27L, ZZZ3, CPED1, ZNF180, DLD, FOXO4, USP49, SIN3B, SLC35B1, RFPL4B, KIAA1217, CHAF1B,
AHNAK, C1GALT1C1L, ZNF519, RTKN, PPP2R1A, FKBP8, SOCS1, PTGDS, DROSHA, CANT1, LMNB1, CCNC, SF3A3, LRIG2, NUDC, TTF1, AFTPH, CEP44, YWHAB, ADAM22, TNS3, MAP1A, UBN2, SSBP2, RPL19,
ANKRD36B, PTPA, EFCAB12, FBXO33, LRP2BP, SETMAR, SLC17A7, TLCD1, SCCPDH, EIF2B2, FLNC, COPS7B, NEK4, N4BP2, DSTYK, ENOPH1, CCDC71L, HAPLN1, USP16, HEATR5B, LMO7, SDSL, ANKRD40, FOXA3, ESRP2,
TBL1XR1, RRP1B, FBXO21, SNAP47, PPIL6, CHORDC1, SUPT6H, TP53, DAD1, KIAA1671, PRKAB2, TRAPPC1, DNAJA2, ZFPL1, AFF4, ELF2, FDXR, RFC5, LRRC59, MIR1915HG, GLRX2, ADCYAP1, COG3, PIERCE1, CEP350,
CPNE8, PDLIM3, H2BC21, RAB24, IDH3B, IQANK1, HOMER3, SKIC3, TFR2, HDAC5, POLR2J, POU2AF3, CD69, CPPED1, JAK3, PFKM, THSD8, ZC3H11D, CPLX2, KDM1A, RAB10, FERMT1, RAD51, CCDC18, TMEM179B,
NUP98, LRTOMT, EML1, ZNF83, RRP1, TLK1, INPP5K, HSPA2, NSUN4, APCDD1L, DEDD2, ESYT2, ZNF44, USP3, REPIN1, YIF1A, DQX1, GXYLT2, NQO1, MBOAT7, ALDOC, FOS, UBE2D1, SUCLG2, DMAC2,
LDHD, SDHAF2, ZNF707, ZNF480, PPP2R3B, PRKN, NDUFAF8, NFKBIL1, RPL3L, IGF2R, CREBL2, MID1IP1, CD8A, KLHL5, CYP4V2, DDX25, SLC50A1, AP1AR, TNIP2, SON, GPR180, ERRFI1, RSF1, H4C7, MOB1B,
SDAD1, GALNT13, RASD2, PRCP, GTF2H2C, KCNC3, ZSCAN2, STIP1, MOSMO, SLC25A53, NUP62, CCSAP, CDH16, APBB1, FAM114A1, MT1F, ATP6V1G2, ZNF212, VAMP1, AKAP5, PHB2, MEAF6, LSM14A, CIMAP3, MGAT4B,
FN3K, DNAL1, PTGES2, AHR, RNF25, CDKN2A, MGST3, ADGRE5, TMEM205, GNA11, NAA20, PXMP4, MAD2L1BP, ISM2, DNASE1, P4HB, MTMR10, PSMG4, PPP1R12B, NSMCE3, LRRC57, VWDE, YLPM1, SYNGR3, MCIDAS,
AMACR, ZNF76, TOMM20, CD109, ELMOD3, MFHAS1, CBFB, ZNF672, CTDP1, AMD1, FZD1, AHI1, SLC38A11, ISG20, TTC4, SRSF2, ACP2, PIK3R1, HIF1A, GORASP1, CTPS2, ERCC1, TBC1D9B, TLL2, SMIM10L1,
PGAM1, DYNC1H1, ODR4, ZNF749, DARS1, PSMD12, EPOP, MIXL1, SLC30A10, BCS1L, CRACR2B, PCDHGB1, MROH8, RBPJ, ABCC3, POLR1F, SLC25A16, MAN1B1, RCC1L, FBXW5, ZACN, TIMP1, SPG21, PACRGL, TPMT,
PIP4K2B, TTC32, CHERP, LZTFL1, PLPP6, ARL14EP, DCAF1, OGT, PPM1N, CA13, AFG1L, SMIM15, MMP14, CYTH1, MYADM, MXRA8, GAS2, CD46, MMACHC, TTC14, CAMK2N1, ZNF844, NFASC, COG6, SEPTIN10,
STK32C, GALNT6, ALDH1A1, AMT, GSDMA, ZNF426, VAV1, SPMIP4, UBR1, RPL3, KCNA7, BTBD8, GTF2H5, FPGS, CETN3, KLF7, F7, TTC39C, SMG1, SLC1A4, EGR4, CTU2, ACP1, HS3ST3A1, PDS5B,
PYGB, ASRGL1, NASP, NMT2, AFMID, TPRG1L, PELP1, PGAM2, ELN, ATG101, PRDM2, SLC9B2, DUS4L, CDC42BPG, ARPC3, TCAIM, CASK, CDON, HIPK2, BTBD7, TFDP1, ACADVL, KCTD2, PPP6C, DIAPH2,
EXD1, BLCAP, CMPK1, VEGFB, HFM1, PSMC3IP, ARHGEF7, ZNF234, PACS2, FILIP1L, DRAM1, SLC52A2, SPRYD7, MTRF1, PRDX6, RPUSD2, RSAD1, ZSWIM7, KLLN, TRAM1, CTNNA1, RNF14, KANK3, ARMH3, CCDC125,
STX11, DIS3L, BBLN, LINGO1, ZNF549, FOXP1, STARD5, ZNF213, NDUFB10, F3, SLC2A4, TXNRD1, CHAC1, OSER1, CPAP, MTARC2, MFNG, SYPL1, LCOR, SERINC1, CYP2W1, RECQL, DYNLL2, ANK1, ZNF75A,
UBC, CBLL1, BORCS8, TRMT44, SLC39A3, ZNF664, FECH, GORAB, CHD6, CYB5R1, CDH24, GPAM, NIPAL2, TUBGCP4, SYNE2, CRBN, IFT140, TDRP, KTN1, ARHGEF18, C17orf67, TRAPPC6B, ATP5MF, MACROD1, DDX56,
TMCO6, RPS3, NTN4, MISO1, CCDC137, CCDC126, AK2, NAA30, TRIM67, GCDH, SIRT3, NINJ1, VMP1, NINL, CD81, ZNG1B, PITX3, H2BC17, YTHDC2, UPF3A, CHCHD2, ALAS1, SHPK, ITGB7, PRICKLE4,
SLC26A6, ACTR3C, WNT11, DYRK1A, KIAA0825, RHBDD2, SMG5, JAG1, GMEB1, COG2, MCM4, ARHGAP28, PTPRF, PHF7, EXOSC5, ERMAP, ZSWIM8, DNAAF1, MPPE1, NBPF14, MOSPD2, ZNF875, CDK1, TARS2, MT1G,
LARP1, PREPL, DBF4B, RNMT, GCA, LRRFIP1, ERCC6L2, TCIM, UPF1, LEKR1, APOL1, HNRNPD, DCPH1, B4GALT5, FAM227B, HTT, UQCC2, STRIP1, DNAAF10, YAE1, CYP26A1, C1QBP, SLC22A31, FYB2, NSDHL,
EXOC4, CCDC59, ZNF544, DSC3, SLC40A1, RPL24, PKMYT1, BAG6, HSPA4, UBR5, DUSP11, ANKRD50, EFCAB7, PROKR1, SELENON, PSMC3, FBXO7, USP2, SKIL, EIF2AK3, FBXO6, MPV17L, ZNF81, CNKSR1, FHIP2B,
ISOC1, AGO2, RELL2, ARFGAP2, ZMYND11, OCA2, PTOV1, ADCK2, ZNF718, CCT5, PIGBOS1, GABRQ, PPP2R2D, GSTM3, RPL21, NOL4L, GALNT10, FAIM, TEAD1, ZBTB14, TMEM203, MIS18A, ACTN3, VCL, SPOUT1,
STAT5B, EXOSC1, API5, U2AF1L4, ZNF319, GRB2, ILKAP, FGF11, SNRK, FIGNL1, PBX2, TMOD2, DDX24, DNAJB14, ZC3H15, ATP23, PDPR, TPT1, ZFAT, GPR107, RFC2, GALK1, LONP2, DSG2, GFER,
GSTA4, MRPS25, COMTD1, HEATR5A, RAD9B, PRPF39, PLAGL1, NTHL1, SHISA8, HBQ1, FAM13B, HSD11B1L, SF3B4, EVI5, CNIH2, MCCC2, SPTLC2, ATP5PF, WDR75, TMEM175, FAM171A2, SEC23IP, GATAD1, FOXK2, MIEN1,
ENTPD6, EMG1, ITSN2, PLK3, LONRF1, GABARAP, ANO8, ADK, MGAT1, VRK1, GLUL, CELSR1, GPATCH3, DMGDH, ARID3B, XYLB, LTBP3, ZNF473, ENGASE, ZNF273, TEP1, MISFA, BCKDK, APOBEC3G, ZNF653,
NUP42, RECK, CDC42BPA, NOP14, PVR, SUCO, TTC3, TBP, RAB2B, ZNF589, ZEB2, SERINC2, SLC2A9, TIMP2, PRELID2, UBE3B, ANKRD13D, FAM89B, SMIM26, IER5, PPIH, ENAH, LNPEP, MAGI1, NPHP4,
IKZF2, METTL25B, HM13, ANKRD36C, PPFIBP2, NARF, SLC35G6, DNAH14, CCNG1, ZNF420, MRPL44, MYO6, OTOP2, MRPL37, BLVRB, ZC3H12C, PLTP, DCAF13, KDM3B, EVL, BTAF1, ELOVL2, PEA15, MRPS18A, ASH2L,
TAX1BP3, MYO19, DNAJC7, ANKRD18A, ZNF264, LTV1, LAIR1, CSPP1, ANKRD9, TMA7, MRPL2, VANGL2, KCTD14, FIMP1, WDR83, POLE, F10, ELF3, SNAPIN, ZMIZ2, PHTF2, STARD3NL, CEP104, ADAMTSL4, SLC25A12,
STRBP, ZNF768, SLC25A17, LGALS2, GLMP, AQR, FRY, LTO1, NIFK, SLC48A1, LYPLAL1, PITPNM1, ITPA, RHOT1, HOXB5, NEIL2, NAA50, UQCC3, HAPLN3, FUBP3, CENPP, POGZ, PDIK1L, KLK5, LRIF1,
ABI1, NGEF, EEIG2, CCDC13, GMPR, MGAT4A, FAM234B, FAF2, SYF2, NEDD8-MDP1, AZIN1, SH2B1, ZNF790, GASK1B, KNOP1, IGF2BP1, TUFT1, ZNF799, NCKAP5L, RPL5, HPN, RASSF1, AP1S3, ECSIT, ATP9A,
HYAL1, DNAJC13, ANO6, MAP3K13, DENND2C, OSGIN1, MLH1, MKNK1, LZTS2, ENDOG, PSMC6, CSNK1G2, GINS1, CRIP2, GJC2, SRPK1, TOX3, LMBR1L, TMED1, THSD4, PDZK1, CHMP1A, CCNK, SYS1-DBNDD2, EEPD1,
NOP2, TRIM59, MCM2, DOCK9, NECAB3, CAND1, SMOC1, QTGAL, APOA1, BKGD, WDR91, SEMA4C, AKR1E2, B9D1, SAP30BP, SLC30A3, MBD6, CDC34, C1orf232, LANCL2, PIK3IP1, GPN2, ZGRF1, POGK, PHF19,
PIN1, KPTN, ABCF2, ATP6AP2, TANK, ZDHHC2, GLRX3, ICE1, GSAP, NPC1L1, DORIP1, FKBP4, TMBIM6, MRPL52, ST3GAL2, STIMATE, ENPP4, RBM18, TF, ACBD4, TUT1, CCL20, NUP133, BMP1, SND1,
IMMP1L, TMEM97, AGA, PECR, HLCS, NIT1, WHRN, NAGLU, METAP1, RBM17, CUEDC2, PIGB, R3HCC1L, NFX1, HMOX1, C2CD3, SEMA3B, CELSR2, UBA5, ANKRD27, ABHD14A-ACY1, NHLRC3, EXOG, RIOK1, SPACA5,
CCDC85B, ZNF398, RFXANK, SLC7A6, RNF182, ZNF114, PPP1R14C, ADM2, DFFA, AVEN, PEX19, ARF4, XPNPEP1, VEGFA, SLC22A5, DDX5, NUDT8, FSIP2, BCAS2, SLC38A6, AASDHPPT, GPT2, TMEM234, SIX2, NES,
ABI3BP, EHD1, MAGOHB, DCTN1, ABTB3, SHOC2, LTA4H, PPP1R12C, SPMIP5, EMC3, ATG7, PHKG2, POLR2H, EIF2S3, E2F3, TCIRG1, IGHA1, AGMAT, CARD10, EBPL, ABCC5, MMADHC, TMEM167A, BRI3, TNNI3,
IER2, TMEM250, BCL9L, UBE2M, POC1A, OSGIN2, STAM2, INVS, TIGD5, NRL, CHMP3, C8orf82, SH3BGRL3, ZNF765, ZNF324, ZSWIM1, TTC17, MRPL11, RANBP10, ZBED1, SFT2D2, HDLBP, WRNIP1, FAM117B, KANK4,
ASMTL, SLC38A3, ADCY3, CCDC71, MNT, TRMT1, TSLIG2, CLCN3, TCF12, DNAJC27, AP1S2, KLHL42, SEC14L2, RIOK2, POLK, GTF2B, CENPX, CELF4, TMEM186, APPL1, EXT2, INO80B, H2AZ2, DOLPP1, NPAT,
GSS, FAABTP, LRRC1, BRD4, H2BC18, TBC1D15, SYCE2, VMA21, TIMELESS, BIK, RTN4IP1, TMEM132B, RPS19, RAB11A, TRIB1, JKAMP, CCDC25, MTOR, WIZ, TKFC, PFDN5, TINCR, SMC2, TAF8, CXorf58,
TMEM18, OXLD1, CCS, PDF, PRPF40B, PNPLA6, UPB1, MAPK9, RPS6KB2, WDCP, UBE2V2, MERTK, NECTIN2, PAXBP1, PTK6, SVBP, SH2D4A, ELMOD2, TFRC, STK36, TRMU, VCF2, SETD2, TBX1, GRN,
ALDH4A1, WDR27, KLF16, COX18, ZNF449, DENND1A, EIF1AX, SYNE4, GCFC2, SLC43A3, NUAK2, ERP29, ZWINT, PCCA, ZNF345, NKAIN4, FAM184A, MRPL33, POLL, SFSWAP, MRGBP, HAGHL, PIP5KL1, ITGA6, DNAJC19,
RP2, SENP5, DISC1, TPGS2, PPCS, TRIM36, CCNA2, SMG8, PSENEN, TMX3, CMTR1, EXOC5, FAM53C, MYNN, MND1, HINT2, CABLES1, TRIM7, ARF3, RAPGEF5, AARS2, MRPS28, BCL7B, CDK11B, PDLIM1,
DNAJB5, NAA35, AREG, FASTKD3, DHRSX, GRK5, SLC35E3, UBALD1, ZIC2, KLHL29, PROSER2, CITED2, RPS24, PPP1R3G, EGR3, CENPBD1P, FMNL2, EPM2AIP1, SPTSSA, CRIP3, FST, PELI3, CHADL, CLDN14, UBE3C,
RBPMS, WDR62, TBL2, DTL, PEDS1, PPT2, TTI1, POGLUT3, APOH, MTREX, ZNF280D, LMBRD1, SLC35F6, THOC6, NDUFB4, ALMS1, MUTYH, EXOC3, ANO10, ZNF10, UBE2F, INKA1, C16orf46, SCLY, ANKRD42,
LRRC20, CORO2A, AUH, USP5, PIGW, LDAF1, RPL35A, ESPN, C19orf25, SRP54, H1-0, ZDHHC17, SCARB1, SESN1, MYO5B, CLK4, WDFY1, FAM229B, ICA1L, DNAJC24, NDUFA12, CNOT9, PLXNA3, NATD1, RPAP2,
HPS1, CSDE1, PEG3, ALAD, TSC1, NR1D2, ZNF521, FGD6, GLUD1, EPAS1, PTGR2, RAD9A, ABHD5, ERLIN1, HSD17B6, ILDR2, AK1, PARN, ATG4B, PPIA, ERG28, UBR7, UBXN11, ZBTB10, FUT6,
C17orf75, TBC1D9, CUTC, P2RX6, GLTP, RPL10A, N4BP2L1, PIGN, PMM2, CAPG, MAP2K4, GARIN5A, MEGF9, FAHD1, SYCN, STARD6, ADGRL1, NDUFAF1, STOML2, WIPF2, ARC, WWOX, ANXA11, SELENOF, TTK,
SRRM2, KIAA0586, PAAF1, TAF5L, SOCS6, BMF, SKA2, TAF6, PRRC1, MBL2, SRSF7, GLG1, RB1CC1, DYNLL1, UNC13D, SOX6, CEP70, TZMP1, TXNL1, FHIP1A, SPOCK2, FOXO3, PDP1, ALG11, PHF5A,
C6orf120, NDUFB1, SLC25A15, RAB3A, PTPN14, VDAC1, CEMIP, RPS4Y1, PHLDA2, DYNLT1, HDDC3, ZYG11B, CMC2, ABCC10, CBX4, SNRPA, PPP3R1, EDA, CSF1, SLC25A33, FLOT2, USP1, ERO1A, TTC21B, ZNF140,
ARCN1, SETBP1, CRPPA, CALM3, TVP23B, CALU, PRKAR2B, CFAP57, RMI2, NLRX1, CD300A, PRKAR2A, GRB7, POLA2, S100A13, DNAH7, SASH1, ZNF331, PLD6, ADCY6, IMPDH1, RPLP1, SMCHD1, ESPNL, LTN1,
CCN2, FGF2, SMARCD3, FKRP, BRPF1, DLG1, RAMP1, ACTL6B, PRMT2IP, EGR1, RCBTB1, VHL, DMTN, CEBPA, PHLDA3, CLPB, FKBP3, MCM9, HEXIM1, ZBTB2, SLC10A3, RBBP5, CCDC68, VDAC2, ARID4A,
DCTPP1, ALKBH4, MTHFD1, KANTR, ADNP, RCCD1, ANKRD33B, DENND2B, NAA15, WDR1, ROGDI, PIK3CD, RPP30, NQO2, KCNK1, ARMCX6, CHST8, XBP1, CNIH4, CCNDBP1, MPP1, SAMM50, STAP2, AS3MT, RPP25L,
TBX10, PAXIP1, FAM120A, NSMAF, SRD5A1, RNF115, LAPTM4A, CTNNAL1, CUL4B, CD58, TWF2, SULT1A2, ZNF710, GHRL, NAXD, SPC25, SNRNP200, VASH1, ZNF431, UBE2J1, MYO1C, SLC17A9, CEP250, ADAM8, DYNLRB2
